Gene list: Priapism
Species: Homo sapiens
Database: Enrichr library DisGeNET
Set type: genes associated with a disease
Resource: https://www.disgenet.org

Genes (11):
NOS3 KL SLC4A1 BCL2 F8 PDE5A NT5C2 TGFB1 MDM2 HBB G6PD
